Organism: Gallus gallus
Source: Gene Ontology annotations
Aspect: biological process
Evidence codes: IEA electronic annotation

Genes annotated directly (3):
- A0A8V0Y409: involved in, IEA
- ADCY6 (adenylate cyclase 6): involved in, IEA
- NR4A3 (nuclear receptor subfamily 4 group A member 3): involved in, IEA

Further genes annotated to more specific terms (15):
- DRD1 (dopamine receptor D1)
- DRD2 (dopamine receptor D2)
- DRD3 (dopamine receptor D3)
- DRD4 (dopamine receptor D4)
- GNA14 (G protein subunit alpha 14)
- GNAI1 (G protein subunit alpha i1)
- GNAL (G protein subunit alpha L)
- GNB5 (G protein subunit beta 5)
- HTR3A (5-hydroxytryptamine receptor 3A)
- HTR4 (5-hydroxytryptamine receptor 4)
- HTR6 (5-hydroxytryptamine receptor 6)
- LRRK2 (leucine rich repeat kinase 2)
- RGS9 (regulator of G-protein signaling 9)
- SLC1A1 (solute carrier family 1 member 1)
- TGM2 (transglutaminase 2)

GO term: cellular response to catecholamine stimulus
Any process that results in a change in state or activity of a cell (in terms of movement, secretion, enzyme production, gene expression, etc.) as a result of a catecholamine stimulus. A catecholamine is any of a group of biogenic amines that includes 4-(2-aminoethyl)pyrocatechol [4-(2-aminoethyl)benzene-1,2-diol] and derivatives formed by substitution.
Identifier: GO:0071870
Parent terms: is a cellular response to monoamine stimulus; is a response to catecholamine; is a cellular response to oxygen-containing compound
Child terms with annotated genes: cellular response to dopamine (17)
